# ATP binding

Organism: Homo sapiens
Source: miEAA, miRPathDB GO Molecular function mature

microRNAs (64):
- hsa-let-7b-5p
- hsa-miR-1-5p
- hsa-miR-100-5p
- hsa-miR-101-3p
- hsa-miR-103a-3p
- hsa-miR-107
- hsa-miR-125a-5p
- hsa-miR-125b-5p
- hsa-miR-126-3p
- hsa-miR-1296-5p
- hsa-miR-139-5p
- hsa-miR-145-5p
- hsa-miR-148a-3p
- hsa-miR-149-5p
- hsa-miR-155-5p
- hsa-miR-15a-5p
- hsa-miR-15b-5p
- hsa-miR-16-5p
- hsa-miR-181a-2-3p
- hsa-miR-186-5p
- hsa-miR-192-5p
- hsa-miR-193b-3p
- hsa-miR-195-5p
- hsa-miR-196b-3p
- hsa-miR-197-3p
- hsa-miR-199a-3p
- hsa-miR-199a-5p
- hsa-miR-19a-3p
- hsa-miR-203a-3p
- hsa-miR-205-5p
- hsa-miR-215-5p
- hsa-miR-218-5p
- hsa-miR-221-3p
- hsa-miR-222-3p
- hsa-miR-26a-5p
- hsa-miR-2909
- hsa-miR-324-3p
- hsa-miR-331-3p
- hsa-miR-34a-5p
- hsa-miR-34b-3p
- hsa-miR-376c-3p
- hsa-miR-424-5p
- hsa-miR-451a
- hsa-miR-4682
- hsa-miR-4683
- hsa-miR-4723-5p
- hsa-miR-484
- hsa-miR-497-5p
- hsa-miR-503-5p
- hsa-miR-518c-3p
- hsa-miR-5680
- hsa-miR-615-3p
- hsa-miR-625-3p
- hsa-miR-6716-3p
- hsa-miR-6758-3p
- hsa-miR-6870-5p
- hsa-miR-7111-5p
- hsa-miR-744-5p
- hsa-miR-7846-3p
- hsa-miR-877-3p
- hsa-miR-92a-3p
- hsa-miR-93-3p
- hsa-miR-99a-5p
- hsa-miR-99b-5p
